Disease: intracranial thrombosis
Species: Mus musculus
Database: Alliance of Genome Resources disease annotations
Description: Formation or presence of a blood clot (THROMBUS) in a blood vessel within the SKULL. Intracranial thrombosis can lead to thrombotic occlusions and BRAIN INFARCTION. The majority of the thrombotic occlusions are associated with ATHEROSCLEROSIS.
Identifier: DOID:4193
Synonyms: brain thromboses; brain thrombosis; Brain Thrombus; cerebral thromboses; Cerebral Thrombosis; cerebral thrombus
Parent terms: is a Intracranial Embolism and Thrombosis
Child terms with annotated genes: carotid artery thrombosis (2); intracranial sinus thrombosis (1)
Evidence codes: IEA electronic annotation

Associated genes (1):
- Gpx3 (glutathione peroxidase 3): implicated via orthology, IEA based on GPX3 (Hsa)

Further genes annotated to more specific terms (2):
F3, Thbd
